18362358-Table7
Homo sapiens, Harmonizome dataset GeneSigDB Published Gene Signatures

Study: PMID:18362358
Link: http://genesigdb.org/genesigdb/signaturedetail.jsp?signatureId=18362358-Table7
Set type: PubMedID
Association: gene-PubMedID associations by PubMedID of publication reporting gene signature
Measurement: association by data aggregation

Genes (654):
AAGAB, ABCB7, ABCE1, ABLIM1, ACAP2, ACSL3, ADAMTS1, ADAMTS3, ADGRG2, ADGRG6, ADGRL2, ADO, ADSS2, AEBP2, AFTPH, AGA, AGO2, AGPAT5, AIMP1, AKAP11, AKAP13, AKT3, AMACR, AMD1, ANKIB1,
ANKRD6, ANLN, AP4E1, APBB2, ARCN1, ARFGEF1, ARHGAP21, ARHGAP26, ARHGAP32, ARHGEF10, ARHGEF12, ARID2, ARK2N, ARL4C, ARL5B, ARL8B, ARMC1, ARMCX3, ASCC3, ASPH, ASPM, ATAD2, ATP10D, ATP11A, ATP11B,
ATP11C, ATP1B1, ATP2A2, ATP2B1, ATP6V1A, ATP6V1D, ATPAF1, ATRX, ATXN7, B3GLCT, B3GNT1, B4GALT4, BAG5, BAZ1A, BCL11A, BIRC6, BNIP3L, BPTF, BRCC3, BTAF1, BUB3, C21orf91, C5orf24, CACUL1, CALCOCO2,
CALM1, CAMSAP1, CAPZA1, CARD8, CAST, CBX3, CCDC59, CCSER2, CD164, CD46, CD55, CDC14B, CDC20B, CDC23, CDC40, CDC42BPA, CDC42EP3, CDC42SE2, CDC50A, CDC6, CDC7, CDK6, CDON, CDS1, CDYL,
CEP128, CEP350, CEP76, CFL2, CHD6, CHD7, CHN2, CHSY1, CLCN4, CLDND1, CLIC4, CLINT1, CMTM4, CMTR2, CNOT2, CNOT6L, COL5A2, COQ6, CPAP, CREBBP, CRNKL1, CSGALNACT2, CTTNBP2NL, CUL3, CUL5,
CYP51A1, DDX3X, DENND10, DENND5B, DEPDC1, DHFR, DIP2B, DIP2C, DIS3, DIXDC1, DLAT, DLC1, DLG1, DMTF1, DNAJB9, DNAJC10, DNAJC24, DNAJC6, DOCK5, DOCK7, DPH6, DSCC1, DTD2, DYNLT3, DYRK1A,
DZIP3, E2F7, EDRF1, EED, EHBP1, EIF4G3, ELAVL1, ELL2, ELOVL4, ELP1, EMC1, EMC2, ENC1, ENPP4, ENTPD4, EPC2, EPHA7, EPS8, ERAP1, ERCC4, ERLEC1, ERO1A, ESF1, ETNK1, ETS1,
EXOC5, EXOC8, EXOSC6, FAM149B1, FAM161A, FAM177A1, FAM199X, FAM20B, FAM217B, FAM241A, FAM8A1, FANCL, FBN2, FBXL5, FBXL7, FKTN, FNBP1L, FOXJ3, FOXO1, FOXP1, FRAS1, FRMD5, FSTL1, FUT4, G2E3,
G3BP2, GABPB1, GALC, GAS1, GCLC, GFM2, GHR, GLS, GNAQ, GNE, GNPNAT1, GOLPH3L, GRK3, GRPEL2, GTF2A1, H2AZ2, HBS1L, HECA, HECTD1, HERC1, HERC4, HIF1A, HLTF, HMGN5, HNRNPH3,
HNRNPU, HPS3, HPS5, HPSE, HS3ST3B1, HSF2, HSP90B1, HSPA13, HSPA14, IDH3A, IFIT5, IFT38, IL13RA1, IMPA1, INSIG2, INSR, INTS2, IPO5, ITPRID2, ITSN2, JAM2, JARID2, JKAMP, KAT14, KBTBD2,
KCTD13, KCTD3, KCTD6, KDM5A, KDM6A, KIDINS220, KIF1B, KIF2A, KIF5B, KITLG, KLHL8, KMT2E, KMT5B, KPNA4, LATS2, LEMD3, LEPROTL1, LHFPL2, LIMCH1, LMAN1, LPGAT1, LRP11, LRP6, LSM11, LYAR,
LYRM2, LZTFL1, MACF1, MAF, MAGI1, MAGOHB, MALT1, MAN1A1, MAP3K13, MAP3K7, MAPK6, MASTL, MBNL1, MBOAT2, MBTPS2, MCC, MCM10, MED13, MEF2A, MERTK, METTL14, MEX3C, MFAP3L, MGAT4A, MINPP1,
MIOS, MIPOL1, MIS12, MLF1, MLLT10, MMD, MMGT1, MOB1A, MOB4, MON2, MOSPD1, MPHOSPH6, MRPS30, MSI2, MTMR2, MTPN, MTR, MTSS1, MTURN, MTUS1, MYEF2, MYO10, MYO5C, NAA50, NAB1,
NADK2, NAP1L4, NARS1, NBEA, NCOA4, NCOA7, NDFIP2, NEBL, NECAB1, NEDD4L, NEK1, NEK3, NFAT5, NIN, NIPA1, NIPSNAP3A, NKAPD1, NKRF, NME7, NMT2, NOTCH2, NPHP3, NPTN, NR3C1, NSD2,
NSD3, NSRP1, NT5C3A, NUCB2, NUFIP1, NUFIP2, NUMB, NUP153, NXT2, OBI1, OCLN, ODR4, OPA1, OSBPL11, OSBPL8, OSGIN2, OTULIN, OXSR1, PAFAH1B1, PALB2, PAN3, PAQR3, PAX3, PBRM1, PCDH20,
PCM1, PDE4DIP, PDE7A, PDE8A, PDHX, PDP1, PELI1, PELI2, PFDN4, PFKFB2, PGK1, PGM3, PHF20L1, PIK3CB, PKD2, PKN2, PLCB1, PLEKHA1, PLEKHA3, PLEKHA8, PLEKHF2, PLK4, PLOD2, PMAIP1, PNISR,
PNPT1, POGK, POGLUT3, POPDC1, POU3F2, POU4F1, PPAT, PPFIA1, PPM1A, PPM1B, PPP1CB, PPP1R14C, PPP1R15B, PPP3R1, PPTC7, PRELID3B, PRKACB, PRKAG2, PRKAR1A, PRKAR2A, PRKCI, PRKX, PRP4K, PSD3, PSMD10,
PSME4, PTCH1, PTP4A1, PTPN13, PTPRG, PTPRK, QKI, QSER1, QTRT2, RAB11A, RAB11FIP1, RAB11FIP2, RAB18, RAB1A, RAB27A, RAB28, RAD17, RALBP1, RAP1B, RAP2A, RARB, RASEF, RBM25, RBM47, RBM48,
RETREG1, RGPD5, RGS2, RHOT1, RIOK3, RMND5A, RNASEH1, RNASEL, RNF103, RNF14, RNF145, RNF146, RPL37, RPRD1A, RPS6KB1, RSBN1, RSPH3, RYBP, RYK, SAV1, SAXO6, SCAMP1, SCML1, SCN3B, SCRN3,
SEC62, SEL1L, SEL1L3, SELENOP, SEMA6A, SENP3, SENP5, SEPHS1, SERTAD2, SERTAD4, SETD9, SFMBT2, SGPP1, SH3BGRL2, SH3BP5, SHCBP1, SHPRH, SKA2, SKAP2, SLC11A2, SLC12A2, SLC16A1, SLC16A9, SLC19A2, SLC25A16,
SLC25A24, SLC25A30, SLC25A36, SLC26A2, SLC2A3, SLC35A5, SLC38A1, SLC39A9, SLC6A15, SLC9A6, SLF1, SLFN11, SLK, SMAD2, SMIM14, SNAP29, SNX18, SOCS4, SOCS5, SOX11, SPICE1, SPIRE1, SPMIP4, SRSF10, SRSF8,
SSR3, ST13, STAG2, STK3, STK38, STS, STX7, SVIL, SWAP70, SYNCRIP, SYT1, TAP2, TASOR2, TBC1D1, TBPL1, TCF12, TCF7L2, TDRD3, THAP10, TIA1, TIAM1, TIMM17A, TLE4, TM9SF3, TMEFF1,
TMEM184C, TMEM245, TMEM268, TMEM35A, TMF1, TMTC3, TMTC4, TNFAIP3, TNFRSF10D, TNKS, TOMM20, TOPBP1, TPD52, TRAF5, TRAF6, TRAPPC10, TRIM9, TRIO, TRMT11, TRMT13, TRPS1, TRUB1, TTF1, TTN, TUBGCP3,
TUBGCP4, TULP4, TUT7, TVP23B, TWF1, TXLNG, TXNDC9, TXNRD1, UBE2D3, UBE3A, UBE3C, UBL3, UBR5, UBXN4, UFM1, UGCG, UGDH, UHRF2, ULK2, UMPS, UPF3A, USP14, USP24, USP25, USP31,
USP33, USP37, USP46, USPL1, UTRN, UVRAG, VAPA, VBP1, VEZT, VMA21, VPS13D, VPS4B, VTA1, VWA8, WDFY3, WDR26, WDR3, WDR47, WNT5A, XIAP, XK, XRCC5, XTBD1, YBX3, YES1,
YME1L1, YPEL2, ZBTB1, ZBTB11, ZBTB24, ZBTB26, ZC3H13, ZFP62, ZFPM2, ZFX, ZMPSTE24, ZMYM2, ZNF217, ZNF239, ZNF254, ZNF280B, ZNF304, ZNF451, ZNF503, ZNF507, ZNF529, ZNF555, ZNF565, ZNF586, ZNF638,
ZNF827, ZNRF3, ZSCAN9, ZSWIM6
